PD231763
Homo sapiens, Probes & Drugs

Targets (5):
- ALDH1A1 (aldehyde dehydrogenase 1 family member A1): biochemical pActivity 5.05
- FBXO3 (F-box protein 3): biochemical pActivity 4.65
- FFP: biochemical pActivity 4.8
- KDM4E (lysine demethylase 4E): biochemical pActivity 4.45
- TDP1 (tyrosyl-DNA phosphodiesterase 1): biochemical pActivity 4.35
